Organism: Xenopus laevis
Source: Gene Ontology annotations
Aspect: biological process
Evidence codes: IEA electronic annotation

Genes annotated directly (2):
- efnb2.S (ephrin B2 S homeolog): acts upstream of or within, IEA
- efnb2.L (ephrin B2 L homeolog): acts upstream of or within, IEA

Further genes annotated to more specific terms (26):
ackr3.L, ackr3.S, aplnr.L, aplnr.S, c1galt1.L, c1galt1.S, e2f7.L, e2f7.S, e2f8.L, fgf9.S, fzd4.S, has2.S, hhex.L, jmjd6.L, jmjd6.S, loxl2.L, nrp1.L, nrp2.L, nrp2.S, rdd3.L, srf.L, srf.S, tcf21.L, tfap2b.L, XB5871033.L,
XB5871033.S

GO term: blood vessel morphogenesis
The process in which the anatomical structures of blood vessels are generated and organized. The blood vessel is the vasculature carrying blood.
Identifier: GO:0048514
Parent terms: is a tube morphogenesis; part of blood vessel development
Child terms with annotated genes: angiogenesis (21); vasculogenesis (5); artery morphogenesis (2); retinal blood vessel morphogenesis (1); glomerulus vasculature morphogenesis (1)
